FKBP10 (Homo sapiens): relations recorded in MSigDB transcription factor motif sets

FKBP10 has its expression controlled by ELF2; LEF1; MAX; MAZ; MYC; MYCN; SMAD4; SP1.